Organism: Caenorhabditis elegans
Source: WormEnrichr library KEGG 2019
Set type: genes taking part in a curated pathway

Genes (25):
- pgp-11 (P-GlycoProtein related)
- mrp-5 (Multidrug resistance-associated protein 5)
- pmp-2 (Peroxisomal Membrane Protein related)
- pgp-2 (ABC-type xenobiotic transporter)
- pgp-14 (P-glycoprotein 14)
- mrp-1 (ABC-type glutathione-S-conjugate transporter)
- haf-7 (HAlF transporter (PGP related))
- hmt-1 (Heavy metal tolerance factor 1)
- haf-9 (ABC-type antigen peptide transporter)
- pmp-3 (ATP-binding cassette sub-family D member 4)
- pmp-4 (ABC transporter domain-containing protein)
- haf-6 (ABC transporter ATP-binding protein;Mitochondrial potassium channel ATP-binding subunit)
- pgp-3 (Multidrug resistance protein pgp-3)
- pmp-1 (ABC transporter domain-containing protein)
- mrp-2 (ABC-type glutathione-S-conjugate transporter)
- pgp-12 (P-GlycoProtein related)
- pgp-4 (P-GlycoProtein related)
- pgp-1 (Multidrug resistance protein pgp-1)
- pgp-13 (P-GlycoProtein related)
- haf-4 (ABC-type antigen peptide transporter)
- abt-2 (ABC transporter domain-containing protein)
- abtm-1 (ABC transmembrane type-1 domain-containing protein;Iron-sulfur clusters transporter ABCB7, mitochondrial)
- pgp-5 (P-GlycoProtein related)
- pgp-9 (P-GlycoProtein related)
- abt-4 (ABC transporter domain-containing protein)

Gene set: ABC transporters
